# DNA binding, bending

Organism: Saccharomyces cerevisiae S288C
Source: Gene Ontology annotations
Aspect: molecular function
Evidence codes: IDA direct assay; IEA electronic annotation; IMP mutant phenotype; IPI physical interaction; ISA sequence alignment

The activity of binding selectively and non-covalently to and distorting the original structure of DNA, typically a straight helix, into a bend, or increasing the bend if the original structure was intrinsically bent due to its sequence.

Genes annotated directly (22):
- ABF2 (DNA-binding protein ABF2): enables, IDA PMID:1737790
- CBF2 (Cbf2p): enables, IDA PMID:10097110
- CEP3 (Cep3p): enables, IDA PMID:10097110
- CTF13 (Ctf13p): enables, IDA PMID:10097110
- FLP1: enables, IMP PMID:2648010
- HMLALPHA1 (transcriptional co-activator mating type protein alpha): enables, IEA; ISA PMID:7034964
- HMLALPHA2 (homeodomain mating type protein alpha2): enables, ISA PMID:7034964
- HMO1 (Hmo1p): enables, IDA PMID:15507436; IDA PMID:16533046; IDA PMID:25063301
- MATALPHA1 (transcriptional co-activator mating type protein alpha): enables, IDA PMID:15118075; IEA
- MATALPHA2 (homeodomain mating type protein alpha2): enables, IDA PMID:7569974; IDA PMID:7739902
- NHP6A (high-mobility group nucleosome-binding protein): enables, IMP PMID:10228169; IDA PMID:7721780; IDA PMID:9468494; IEA
- NHP6B (high-mobility group nucleosome-binding protein): enables, IDA PMID:7721780; IEA
- RAP1 (DNA-binding transcription factor RAP1): enables, IDA PMID:2656680
- RLM1 (Rlm1p): enables, IDA PMID:10064699; IEA
- ROX1 (Rox1p): enables, IDA PMID:10446242; IDA PMID:7565763
- SMP1 (Smp1p): enables, IDA PMID:10064699; IEA
- SPT15 (TATA-binding protein): enables, IDA PMID:1736286
- TFC1 (transcription factor TFIIIC subunit TFC1): contributes to, IDA PMID:2002052
- TFC3 (transcription factor TFIIIC subunit TFC3): contributes to, IDA PMID:2002052
- TFC4 (transcription factor TFIIIC subunit TFC4): contributes to, IDA PMID:2002052
- TFC7 (transcription factor TFIIIC subunit TFC7): contributes to, IDA PMID:2002052
- TFC8 (transcription factor TFIIIC subunit TFC8): contributes to, IDA PMID:2002052

Complexes and other annotated entities (3):
- Mating-type MATalpha2-MCM1 complex: enables, IPI PMID:9121436
- Mating-type MATalpha1-MCM1 complex: enables, IPI PMID:15118075
- Mating-type MATalpha2-MATa1 complex: enables, IPI PMID:7739902

Further genes annotated to more specific terms (3):
- ABF1 (DNA-binding protein ABF1)
- ARP5 (actin-related protein ARP5)
- MCM1 (transcription factor MCM1)

Identifier: GO:0008301
Synonyms: DNA bending activity; DNA bending involving DNA binding
Parent terms: is a DNA binding
Child terms with annotated genes: sequence-specific DNA binding, bending (2); non-sequence-specific DNA binding, bending (1)
